Organism: Rattus norvegicus
Source: miEAA, GO Annotations indirect mature

microRNAs (1):
rno-miR-290

microRNA set: meiotic nuclear membrane microtubule tethering complex (GO:0034993)
